EPPIN-WFDC6 (Homo sapiens): relations recorded in curated interaction databases

EPPIN-WFDC6 interacts with ADAM9 (BioGRID) [PMID 33961781]; CLU (BioGRID) [PMID 17567961]; DNAJB9 (BioGRID) [PMID 33961781]; HSPA5 (IntAct/BioGRID) [PMID 28514442, 33961781]; INHBE (BioGRID) [PMID 33961781]; KRT31 (IntAct/BioGRID) [PMID 32296183]; LTF (BioGRID) [PMID 17567961]; MAP7D1 (BioGRID) [PMID 33961781]; MEOX2 (BioGRID) [PMID 32296183]; POMGNT2 (BioGRID) [PMID 33961781]; TIMP3 (BioGRID) [PMID 33961781]; TMEM67 (BioGRID) [PMID 33961781]; TXNDC16 (BioGRID) [PMID 33961781]; UMPS (IntAct/BioGRID) [PMID 28514442, 33961781].